GO term: female sex differentiation
Species: Xenopus laevis
Database: Gene Ontology annotations
Description: The establishment of the sex of a female organism by physical differentiation.
Identifier: GO:0046660
Parent terms: is a sex differentiation; part of multicellular organism development
Child terms with annotated genes: development of primary female sexual characteristics (1)
Aspect: biological process
Evidence codes: IEA electronic annotation

Genes annotated directly (2):
- u2af2.L (U2 small nuclear RNA auxiliary factor 2 L homeolog): acts upstream of or within, IEA
- u2af2.S (U2 small nuclear RNA auxiliary factor 2 S homeolog): acts upstream of or within, IEA

Further genes annotated to more specific terms (1):
- fzd4.S (frizzled class receptor 4 S homeolog)
